Organism: Mus musculus
Source: Alliance of Genome Resources disease annotations
Evidence codes: IEA electronic annotation; TAS traceable author statement

Associated genes (1):
- Capn3 (calpain 3): implicated, TAS (Capn3<tm1.1Hiso>) PMID:20592470; TAS (Capn3<Gt(OST141731)Lex>) PMID:15138196; TAS (Capn3<tm1Jsb>) PMID:11134085 | implicated via orthology, IEA based on CAPN3 (Hsa)

Disease: autosomal recessive limb-girdle muscular dystrophy type 2A
An autosomal recessive limb-girdle muscular dystrophy that has material basis in homozygous or compound heterozygous mutation in the gene encoding the proteolytic enzyme calpain-3 (CAPN3) on chromosome 15q15.
Identifier: DOID:0110275
Synonyms: autosomal recessive limb-girdle muscular dystrophy, 1; calpainopathy; Leyden-Moebius muscular dystrophy; LGMD2; LGMD2A; LGMDR1
Parent terms: is a autosomal recessive limb-girdle muscular dystrophy
